Organism: Homo sapiens
Source: Enrichr library Jensen TISSUES
Set type: genes or proteins expressed in a tissue or cell type
Resource: http://tissues.jensenlab.org/

Genes (11):
ACR IFT38 UAP1 AFG2A PHF7 ART5 MRGBP AASDHPPT ANGPTL6 CNPY2 AR

Gene set: Accessory_sex_gland
